PIP2(18:1(11Z)/18:0)
Homo sapiens, Harmonizome dataset HMDB Metabolites of Enzymes

Link: http://www.hmdb.ca/metabolites/HMDB10074
Set type: metabolite
Association: protein-metabolite associations by manual literature curation
Measurement: association by literature curation

Genes (80):
ACAP1, ASAP1, ATP10A, ATP10B, ATP10D, ATP11A, ATP11B, ATP11C, ATP8A1, ATP8A2, ATP8B1, ATP8B2, ATP8B3, ATP8B4, ATP9A, CAVIN2, INPP5D, INPPL1, PIGA, PIGB, PIGC, PIGF, PIGG, PIGH, PIGL,
PIGM, PIGN, PIGO, PIGQ, PIGS, PIGT, PIGU, PIGV, PIGW, PIGX, PIGY, PIGZ, PIK3C3, PIK3CA, PIK3CB, PIK3CD, PIK3CG, PIP4P1, PIP4P2, PISD, PITPNA, PITPNB, PITPNC1, PITPNM1, PITPNM2,
PITPNM3, PLA1A, PLCB1, PLCB2, PLCB3, PLCB4, PLCD1, PLCD3, PLCD4, PLCE1, PLCG1, PLCG2, PLCH1, PLCH2, PLCXD1, PLCXD2, PLCXD3, PLCZ1, PLEKHA8, PLSCR1, PLSCR2, PLSCR3, PLSCR4, PLSCR5, PLTP,
PREX1, PTDSS1, PTDSS2, PTEN, TPTE2
